PMC9088131-13073 2022 1051 MOESM2 ESM.xlsx-MEN09 PC-GO BP Nuclear Division Ex MKI67 TOP2A CDK1 CDK1
Homo sapiens, Enrichr library Rummagene kinases

Study: PMC9088131
Set type: gene sets mined from supplementary tables of open-access papers
Resource: https://rummagene.com/

Genes (10):
CDK1 CDKN3 BIRC5 TOP2A TROAP NUSAP1 MKI67 NUF2 UBE2C ASPM
